Organism: Homo sapiens
Source: Enrichr library BioPlex 2017
Set type: proteins that physically interact with the named protein or belong to its complex
Resource: http://bioplex.hms.harvard.edu/

Genes (17):
C3AR1, LRRC46, CDIPT, OXLD1, SLX1A, CSNK1E, FADS1, P3H1, COX20, CLPP, MRPL10, CDH13, TM2D2, UQCC2, FECH, NDUFA13, YARS2

Set: UQCC
